Curated Gene Ontology annotations of one organism
Evidence codes: ISS sequence or structural similarity

mitochondrial inner membrane (cellular component, GO:0005743)
- MT-CYB (Cytochrome b): located in, ISS

Organism: Elapognathus coronatus
